Anemia Sickle Cell
Homo sapiens, miEAA, miRWalk Diseases mature

microRNAs (4):
hsa-miR-195-5p, hsa-miR-15a-5p, hsa-miR-320a-3p, hsa-miR-16-5p
